GO term: mitochondrial tRNA 3'-end processing
Species: Candida dubliniensis CD36
Database: Gene Ontology annotations
Description: The process in which the 3' end of a pre-tRNA molecule is converted to that of a mature tRNA in the mitochondrion.
Identifier: GO:1990180
Synonyms: tRNA 3' processing in mitochondria; tRNA 3' processing in mitochondrion; tRNA 3'-end processing in mitochondria
Parent terms: is a mitochondrial RNA 3'-end processing; is a tRNA 3'-end processing; is a mitochondrial tRNA processing
Aspect: biological process
Evidence codes: IEA electronic annotation

Genes annotated directly (1):
- CD36_40920 (tRNA adenylyltransferase): acts upstream of or within, IEA
